Organism: Homo sapiens
Source: Human Phenotype Ontology gene annotations

Genes with this phenotype in their diseases (2):
- PHKA1 (phosphorylase kinase regulatory subunit alpha 1): glycogen storage disease IXd (OMIM:300559, 1/1)
- PYGM (glycogen phosphorylase, muscle associated): Glycogen storage disease due to muscle glycogen phosphorylase deficiency (ORPHA:368, very frequent)

Phenotype: Glycogen accumulation in muscle fiber lysosomes
An increased amount of glycogen in muscle tissue found specifically in lysosomes.
Identifier: HP:0030231
Synonyms: Glycogen accumulation in muscle fibre lysosomes
Parent terms: is a Increased muscle glycogen content
